Organism: Bos taurus
Source: Gene Ontology annotations
Aspect: biological process
Evidence codes: IEA electronic annotation

Genes annotated directly (1):
- CD47 (CD47 molecule): involved in, IEA

Further genes annotated to more specific terms (29):
AGER, CD274, CD28, CD40LG, CLEC7A, DLL1, F2RL1, FOXP3, IL12B, IL13, IL23A, IL23R, IL4, IL6, INAVA, IRF4, ISG15, PDCD1LG2, PLCG2, PYCARD, RBM47, STAT3, SYK, THBS1, TIGIT,
TLR9, TNFRSF21, TRIB2, VSIR

GO term: regulation of interleukin-10 production
Any process that modulates the frequency, rate, or extent of interleukin-10 production.
Identifier: GO:0032653
Synonyms: regulation of IL-10 production
Parent terms: is a regulation of cytokine production
Regulates: regulates interleukin-10 production
Child terms with annotated genes: negative regulation of interleukin-10 production (12); positive regulation of interleukin-10 production (20)
